Organism: Dictyostelium discoideum
Source: Gene Ontology annotations
Aspect: molecular function
Evidence codes: IBA biological aspect of ancestor; IEA electronic annotation

Genes annotated directly (2):
- DDB_G0277543 (CCCH-type zinc finger-containing protein): enables, IBA
- DDB_G0283793 (hypothetical protein): enables, IEA

GO term: DNA-binding transcription repressor activity, RNA polymerase II-specific
A DNA-binding transcription factor activity that represses or decreases the transcription of specific gene sets transcribed by RNA polymerase II.
Identifier: GO:0001227
Synonyms: RNA polymerase II transcription regulatory region sequence-specific DNA binding transcription factor activity involved in negative regulation of transcription; transcriptional repressor activity, RNA polymerase II transcription regulatory region sequence-specific DNA binding
Parent terms: is a DNA-binding transcription factor activity, RNA polymerase II-specific; is a DNA-binding transcription repressor activity
